# heart valve development

Organism: Rattus norvegicus
Source: Gene Ontology annotations
Aspect: biological process
Evidence codes: IEA electronic annotation; ISO sequence orthology; ISS sequence or structural similarity

The progression of a heart valve over time, from its formation to the mature structure. A heart valve is a structure that restricts the flow of blood to different regions of the heart and forms from an endocardial cushion.

Genes annotated directly (2):
- Sox9 (SRY-box transcription factor 9): involved in, ISS; IEA; ISO
- Nfatc1 (nuclear factor of activated T-cells 1): involved in, ISO

Genes annotated directly: acts upstream of or within, ISO (26):
Hectd1, Pcdha1, Prdm1, Pcdhac2, Pcdha6, Smad6, Pcdha13, Matr3, Pcdha10, Naglu, Pcdha11, Pcdha5, Mdm2, Pcdha4, Mdm4, Pcdha9, Pde2a, Pcdha7, Pcdhac1, Shox2, Zbtb14, Pcdha12, Pcdha2, Matr3-ps2, Pcdha8,
Pcdha3

Further genes annotated to more specific terms (60):
- Acvr1 (activin A receptor type 1)
- Adamts19 (ADAM metallopeptidase with thrombospondin type 1 motif, 19)
- Adamts5 (ADAM metallopeptidase with thrombospondin type 1 motif, 5)
- Aplnr (apelin receptor)
- Axin2 (axin 2)
- Bmp2 (bone morphogenetic protein 2)
- Bmp4 (bone morphogenetic protein 4)
- Bmpr1a (bone morphogenetic protein receptor type 1A)
- Bmpr2 (bone morphogenetic protein receptor type 2)
- Ccn1 (cellular communication network factor 1)
- Cdh11 (cadherin 11)
- Dchs1 (dachsous cadherin-related 1)
- Dll4 (delta like canonical Notch ligand 4)
- Efna1 (ephrin A1)
- Eln (elastin)
- Emilin1 (elastin microfibril interfacer 1)
- Fam114a1 (family with sequence similarity 114, member A1)
- Fgfrl1 (fibroblast growth factor receptor-like 1)
- Gata3 (GATA binding protein 3)
- Gata4 (GATA binding protein 4)
- Gata5 (GATA binding protein 5)
- Gja5 (gap junction protein, alpha 5)
- Hey1 (hes-related family bHLH transcription factor with YRPW motif 1)
- Hey2 (hes-related family bHLH transcription factor with YRPW motif 2)
- Heyl (hes-related family bHLH transcription factor with YRPW motif-like)
- Jag1 (jagged canonical Notch ligand 1)
- Lix1l (limb and CNS expressed 1 like)
- Lrp1 (LDL receptor related protein 1)
- Mef2c (myocyte enhancer factor 2C)
- Mtor (mechanistic target of rapamycin kinase)
- Nos3 (nitric oxide synthase 3)
- Notch1 (notch receptor 1)
- Notch2 (notch receptor 2)
- Olfm1 (olfactomedin 1)
- Pitx2 (paired-like homeodomain 2)
- Rb1 (RB transcriptional corepressor 1)
- Rbpj (recombination signal binding protein for immunoglobulin kappa J region)
- Rhoa (ras homolog family member A)
- Robo1 (roundabout guidance receptor 1)
- Robo2 (roundabout guidance receptor 2)
- Rock1 (Rho-associated coiled-coil containing protein kinase 1)
- Rock2 (Rho-associated coiled-coil containing protein kinase 2)
- Scx (scleraxis bHLH transcription factor)
- Slit2 (slit guidance ligand 2)
- Slit3 (slit guidance ligand 3)
- Smad2 (SMAD family member 2)
- Smad4 (SMAD family member 4)
- Sox4 (SRY-box transcription factor 4)
- Stra6 (signaling receptor and transporter of retinol STRA6)
- Tbx20 (T-box transcription factor 20)
- Tbx5 (T-box transcription factor 5)
- Tgfb1 (transforming growth factor, beta 1)
- Tgfb2 (transforming growth factor, beta 2)
- Tgfbr2 (transforming growth factor, beta receptor 2)
- Tie1 (tyrosine kinase with immunoglobulin-like and EGF-like domains 1)
- Tnfrsf1a (TNF receptor superfamily member 1A)
- Tnfrsf1b (TNF receptor superfamily member 1B)
- Twist1 (twist family bHLH transcription factor 1)
- Zfpm1 (zinc finger protein, multitype 1)
- Zfpm2 (zinc finger protein, multitype 2)

Identifier: GO:0003170
Synonyms: cardiac valve development
Parent terms: is a animal gross anatomical part developmental process; part of heart development
Child terms with annotated genes: atrioventricular valve development (34); sinoatrial valve development (2); coronary sinus valve development (1); heart valve morphogenesis (59); semi-lunar valve development (59); cell proliferation involved in heart valve development (1)
